Organism: Canis lupus familiaris
Source: Gene Ontology annotations
Aspect: molecular function
Evidence codes: IBA biological aspect of ancestor; IEA electronic annotation

Genes annotated directly (1):
- SLC50A1 (solute carrier family 50 member 1): enables, IEA; IBA

Further genes annotated to more specific terms (22):
FDFT1, LOC489640, LOC607647, SLC23A1, SLC2A1, SLC2A10, SLC2A11, SLC2A12, SLC2A2, SLC2A3, SLC2A4, SLC2A8, SLC2A9, SLC45A1, SLC45A2, SLC5A1, SLC5A10, SLC5A11, SLC5A2, SLC5A3, SLC5A4, SLC5A9

GO term: sugar transmembrane transporter activity
Enables the transfer of a sugar from one side of a membrane to the other. A sugar is any member of a class of sweet, water-soluble, crystallizable carbohydrates, which are the monosaccharides and smaller oligosaccharides.
Identifier: GO:0051119
Parent terms: is a carbohydrate transmembrane transporter activity
Child terms with annotated genes: monosaccharide transmembrane transporter activity (22)
